Organism: Homo sapiens
Source: TFLink, small-scale evidence

Targets (1):
- IL1B (interleukin 1 beta): inferred by curator [TRRUST]; PMID 9878621, 29087512

Transcription factor: SUGP1 (SURP and G-patch domain containing 1)
